regulation of triglyceride metabolic process
Drosophila melanogaster, Gene Ontology annotations

Any process that modulates the frequency, rate or extent of the chemical reactions and pathways involving triglyceride, any triester of glycerol.

Identifier: GO:0090207
Parent terms: is a regulation of lipid metabolic process
Regulates: regulates triglyceride metabolic process
Child terms with annotated genes: regulation of triglyceride biosynthetic process (4); regulation of triglyceride catabolic process (9); positive regulation of triglyceride metabolic process (7); negative regulation of triglyceride metabolic process (5)
Aspect: biological process
Evidence codes: IMP mutant phenotype

Genes annotated directly (1):
- Seipin (seipin): involved in, IMP PMID:21533227

Further genes annotated to more specific terms (13):
- Akh (Adipokinetic hormone)
- Akt (Akt kinase)
- Atf-2 (Activating transcription factor-2)
- Cds (CDP-diacylglycerol synthase)
- chico (chico)
- Cnep1r2 (CTD nuclear envelope phosphatase 1 regulatory subunit 2)
- Dd (Dullard)
- foxo (forkhead box, sub-group O)
- Lkb1 (Lkb1 kinase)
- Lsd-1 (Lipid storage droplet-1)
- Nprl2 (Nitrogen permease regulator-like 2)
- Nprl3 (Nitrogen permease regulator-like 3)
- Sik3 (Salt-inducible kinase 3)
